Organism: Homo sapiens
Source: Harmonizome dataset DisGeNET Gene-Disease Associations
Set type: disease
Association: gene-disease associations curated from genetic association studies
Measurement: genetic association by data aggregation from genome-wide association and other genetic association studies

Genes (9):
LTBP3, LMLN, WFS1, ADAMTS10, TMPRSS13, MST1, MSMB, FBN1, LTBP2

Gene set: Microspherophakia
Link: https://www.disgenet.org/browser/0/1/0/C1562061
